Organism: Aspergillus nidulans FGSC A4
Source: Gene Ontology annotations
Aspect: cellular component
Evidence codes: IBA biological aspect of ancestor; IEA electronic annotation

Genes annotated directly (2):
- nctA: part of, IBA
- nctB: part of, IBA; IEA

GO term: negative cofactor 2 complex
A heterodimeric protein complex that can stably associate with TATA-binding protein on promoters, thereby preventing the assembly of transcription factors TFIIA and TFIIB and leading to repression of RNA polymerase II transcription. The two subunits, NC2alpha (Drap1) and NC2beta (Dr1), dimerize through histone fold domains of the H2A/H2B type present in the amino termini.
Identifier: GO:0017054
Parent terms: is a RNA polymerase II transcription repressor complex
